Elevated expression in blood vessel (tissue)
Homo sapiens, Human Protein Atlas

Genes (300):
- GGTA1: (tissue enhanced, 87.5 nTPM)
- FBLN5: (tissue enhanced, 668.4 nTPM)
- NRIP2: (group enriched, 16.7 nTPM)
- PPP1R14A: (tissue enhanced, 1609.9 nTPM)
- MYH11: (tissue enhanced, 2385.4 nTPM)
- HEY2: (tissue enhanced, 70.9 nTPM)
- PLS3: (tissue enhanced, 451.3 nTPM)
- MGP: (tissue enriched, 15727.7 nTPM)
- ELN: (tissue enriched, 1227.9 nTPM)
- RCAN2: (tissue enhanced, 194.4 nTPM)
- LMOD1: (tissue enhanced, 897.6 nTPM)
- NTN1: (tissue enhanced, 35.5 nTPM)
- ACTA2: (tissue enhanced, 10509.9 nTPM)
- NPR1: (tissue enhanced, 127.4 nTPM)
- HMCN1: (group enriched, 66.0 nTPM)
- ST6GAL2 (ST6 beta-galactoside alpha-2,6-sialyltransferase 2): (group enriched, 33.5 nTPM)
- MSC (musculin): (tissue enhanced, 54.6 nTPM)
- TIMP1: (tissue enhanced, 2942.8 nTPM)
- THBS2: (tissue enhanced, 160.2 nTPM)
- FAT3 (FAT atypical cadherin 3): (tissue enhanced, 5.3 nTPM)
- CRTAC1 (cartilage acidic protein 1): (tissue enhanced, 61.8 nTPM)
- SMIM10: (tissue enhanced, 48.5 nTPM)
- LOXL1: (tissue enhanced, 67.3 nTPM)
- PTGIS: (tissue enhanced, 123.6 nTPM)
- CPXM2: (tissue enhanced, 199.4 nTPM)
- S1PR3: (tissue enhanced, 59.3 nTPM)
- C1QTNF1 (C1q and TNF related 1): (tissue enhanced, 292.8 nTPM)
- GSG1L: (group enriched, 18.1 nTPM)
- MSRB3: (tissue enhanced, 168.8 nTPM)
- PRRX2: (tissue enhanced, 52.0 nTPM)
- LGR6: (tissue enhanced, 66.9 nTPM)
- CCN3: (group enriched, 548.1 nTPM)
- VIM: (tissue enhanced, 5524.1 nTPM)
- SYNPO: (group enriched, 357.2 nTPM)
- CAVIN3: (tissue enhanced, 292.4 nTPM)
- SUSD2: (tissue enhanced, 59.3 nTPM)
- FZD2: (tissue enhanced, 9.4 nTPM)
- WTIP: (tissue enhanced, 92.5 nTPM)
- TBXA2R: (tissue enriched, 34.6 nTPM)
- PTGIR: (tissue enhanced, 72.9 nTPM)
- COMP: (tissue enriched, 333.9 nTPM)
- OGN: (tissue enhanced, 367.4 nTPM)
- SFRP2: (tissue enhanced, 342.0 nTPM)
- HOXC10: (tissue enhanced, 23.2 nTPM)
- PDLIM7: (tissue enhanced, 549.7 nTPM)
- SPEGNB: (tissue enhanced, 2.6 nTPM)
- ADARB1: (tissue enhanced, 110.4 nTPM)
- FLNA: (tissue enhanced, 1674.2 nTPM)
- TNFRSF11B: (group enriched, 192.4 nTPM)
- CCN5: (tissue enhanced, 904.2 nTPM)
- MN1: (tissue enhanced, 21.9 nTPM)
- IER5L (immediate early response 5 like): (tissue enhanced, 43.7 nTPM)
- S100A4: (tissue enhanced, 2003.6 nTPM)
- COL8A2: (tissue enhanced, 37.4 nTPM)
- ADGRE5: (tissue enhanced, 165.3 nTPM)
- CCDC3 (coiled-coil domain containing 3): (tissue enhanced, 309.8 nTPM)
- MAP1B: (tissue enhanced, 83.8 nTPM)
- MYMX: (group enriched, 1.9 nTPM)
- COXFA4L2: (tissue enhanced, 404.8 nTPM)
- CCDC190: (tissue enhanced, 2.6 nTPM)
- IL17B: (tissue enhanced, 10.6 nTPM)
- SMAD7: (tissue enhanced, 49.1 nTPM)
- CDH13: (tissue enhanced, 140.5 nTPM)
- CNN1: (tissue enhanced, 2087.4 nTPM)
- LIMS3: (tissue enhanced, 7.1 nTPM)
- ISM1: (tissue enhanced, 22.6 nTPM)
- WWP2: (tissue enhanced, 111.7 nTPM)
- OMD: (tissue enhanced, 63.3 nTPM)
- ALDH1B1: (tissue enhanced, 138.0 nTPM)
- ENSG00000286143: (tissue enhanced, 5.0 nTPM)
- PLA2G2A: (tissue enhanced, 1581.2 nTPM)
- TAGLN: (tissue enhanced, 13587.8 nTPM)
- PRELP: (tissue enhanced, 545.5 nTPM)
- PCDH10: (group enriched, 19.1 nTPM)
- KCNK17: (tissue enhanced, 26.6 nTPM)
- FOXD2: (tissue enhanced, 4.4 nTPM)
- PGF: (tissue enhanced, 66.8 nTPM)
- MUSTN1: (group enriched, 1491.2 nTPM)
- NKD1: (tissue enhanced, 14.7 nTPM)
- PDE3A: (tissue enhanced, 19.9 nTPM)
- LDOC1: (tissue enhanced, 54.7 nTPM)
- VCAN: (tissue enhanced, 171.7 nTPM)
- STAC: (tissue enhanced, 14.0 nTPM)
- SCRG1: (tissue enhanced, 15.6 nTPM)
- GDF7: (tissue enhanced, 12.2 nTPM)
- ADIRF: (tissue enhanced, 2350.8 nTPM)
- ENSG00000267748: (tissue enhanced, 5.8 nTPM)
- KCNA5: (group enriched, 42.2 nTPM)
- IGFBP2: (tissue enhanced, 1281.4 nTPM)
- TLN1: (tissue enhanced, 345.2 nTPM)
- NOTCH3: (tissue enhanced, 200.8 nTPM)
- ID2 (inhibitor of DNA binding 2): (tissue enhanced, 790.2 nTPM)
- LMCD1: (tissue enhanced, 381.9 nTPM)
- PCOLCE2: (tissue enhanced, 82.2 nTPM)
- AEBP1: (tissue enriched, 1145.3 nTPM)
- LPP: (tissue enhanced, 128.4 nTPM)
- MRAP2: (tissue enriched, 97.2 nTPM)
- INHBA: (tissue enhanced, 18.6 nTPM)
- AQP1: (tissue enhanced, 765.7 nTPM)
- HOXC11: (tissue enhanced, 4.1 nTPM)
- ATP10A: (tissue enhanced, 19.1 nTPM)
- ITGB3: (tissue enhanced, 37.6 nTPM)
- TGM2: (tissue enhanced, 775.7 nTPM)
- ADGRL3: (tissue enhanced, 14.9 nTPM)
- MEGF6: (tissue enhanced, 85.8 nTPM)
- MYL9: (tissue enhanced, 7663.2 nTPM)
- IL13RA2: (tissue enhanced, 30.5 nTPM)
- RERGL: (tissue enriched, 166.7 nTPM)
- CLIC4: (tissue enhanced, 408.2 nTPM)
- BGN: (tissue enriched, 4110.9 nTPM)
- SCARF2: (tissue enhanced, 47.5 nTPM)
- SMTN: (tissue enhanced, 441.9 nTPM)
- MYOCD: (tissue enhanced, 25.4 nTPM)
- GLDN: (tissue enhanced, 20.7 nTPM)
- PMEPA1 (prostate transmembrane protein, androgen induced 1): (tissue enhanced, 127.6 nTPM)
- SNCG: (tissue enhanced, 339.7 nTPM)
- GPR20 (G protein-coupled receptor 20): (tissue enhanced, 4.1 nTPM)
- HOXC12: (group enriched, 1.7 nTPM)
- NPNT: (tissue enhanced, 185.2 nTPM)
- AOC3: (tissue enhanced, 328.7 nTPM)
- RBPMS: (tissue enhanced, 551.9 nTPM)
- MYO1D (myosin ID): (group enriched, 223.6 nTPM)
- STAC2 (SH3 and cysteine rich domain 2): (tissue enhanced, 78.5 nTPM)
- MTUS2: (group enriched, 12.9 nTPM)
- TBX18: (tissue enhanced, 34.2 nTPM)
- KCNMB1: (tissue enhanced, 70.3 nTPM)
- ACAN: (tissue enriched, 35.7 nTPM)
- FRZB: (group enriched, 317.3 nTPM)
- CCN2: (tissue enhanced, 1230.3 nTPM)
- RGS5 (regulator of G protein signaling 5): (tissue enriched, 1362.9 nTPM)
- RASL12: (tissue enhanced, 273.6 nTPM)
- IBSP: (tissue enhanced, 2.5 nTPM)
- RTL3: (tissue enhanced, 1.5 nTPM)
- CALHM5: (tissue enhanced, 7.5 nTPM)
- CYTL1: (tissue enriched, 198.0 nTPM)
- COL8A1: (tissue enriched, 226.1 nTPM)
- PID1: (tissue enhanced, 90.8 nTPM)
- C5orf46: (group enriched, 85.7 nTPM)
- VASN: (tissue enhanced, 118.0 nTPM)
- ATOH8: (tissue enhanced, 16.2 nTPM)
- TNC: (tissue enhanced, 345.5 nTPM)
- FILIP1L: (tissue enhanced, 191.1 nTPM)
- ID3: (tissue enhanced, 460.8 nTPM)
- NAV1: (tissue enhanced, 34.3 nTPM)
- PKD2: (tissue enhanced, 106.7 nTPM)
- MEDAG: (tissue enhanced, 138.5 nTPM)
- RRAS: (tissue enhanced, 476.7 nTPM)
- RBPMS2: (tissue enhanced, 138.0 nTPM)
- ENSG00000250424: (tissue enhanced, 1.2 nTPM)
- DSTN: (tissue enhanced, 2615.7 nTPM)
- TNS1: (tissue enhanced, 538.4 nTPM)
- RHOB: (tissue enhanced, 1648.0 nTPM)
- ADRA2C: (tissue enhanced, 101.9 nTPM)
- WFDC1: (tissue enhanced, 104.6 nTPM)
- CD151 (CD151 molecule (Raph blood group)): (tissue enhanced, 806.4 nTPM)
- IRAG1: (tissue enhanced, 161.7 nTPM)
- FN1: (tissue enhanced, 2745.6 nTPM)
- TINAGL1: (tissue enhanced, 305.7 nTPM)
- FOXS1: (tissue enriched, 48.7 nTPM)
- ITGA10: (tissue enriched, 114.0 nTPM)
- PXDC1: (tissue enhanced, 213.5 nTPM)
- ERG: (tissue enhanced, 38.4 nTPM)
- MTHFD1L: (tissue enhanced, 60.3 nTPM)
- GPR21: (tissue enhanced, 5.1 nTPM)
- PCDH7: (tissue enhanced, 48.2 nTPM)
- CCN1: (tissue enhanced, 471.4 nTPM)
- LIMS4: (tissue enhanced, 8.0 nTPM)
- ZNF385D: (tissue enhanced, 23.6 nTPM)
- EFEMP1 (EGF-like fibulin extracellular matrix protein 1): (tissue enhanced, 977.9 nTPM)
- CRISPLD1: (tissue enhanced, 66.0 nTPM)
- ITGA8: (tissue enriched, 353.6 nTPM)
- HRCT1 (histidine rich carboxyl terminus 1): (tissue enhanced, 51.2 nTPM)
- SORBS1: (tissue enhanced, 482.7 nTPM)
- CSRP2 (cysteine and glycine rich protein 2): (tissue enhanced, 333.8 nTPM)
- P4HA3: (tissue enhanced, 8.3 nTPM)
- HAPLN3: (tissue enhanced, 43.5 nTPM)
- KCNAB1: (tissue enhanced, 91.5 nTPM)
- TTLL7 (tubulin tyrosine ligase like 7): (tissue enhanced, 17.3 nTPM)
- ITGBL1 (integrin subunit beta like 1): (tissue enriched, 156.8 nTPM)
- SOST: (tissue enriched, 66.6 nTPM)
- SLC14A1: (tissue enhanced, 46.0 nTPM)
- IGFBPL1: (tissue enhanced, 7.8 nTPM)
- COL21A1 (collagen type XXI alpha 1 chain): (tissue enhanced, 28.5 nTPM)
- PODNL1: (tissue enhanced, 12.7 nTPM)
- ANGPTL7: (tissue enhanced, 17.5 nTPM)
- MYOC: (tissue enhanced, 95.1 nTPM)
- CDH6: (tissue enhanced, 12.2 nTPM)
- ENSG00000250644: (tissue enhanced, 79.3 nTPM)
- ANTXR1 (ANTXR cell adhesion molecule 1): (tissue enhanced, 205.1 nTPM)
- ITGA5: (tissue enhanced, 733.7 nTPM)
- NOX4: (group enriched, 35.3 nTPM)
- FOXC1: (group enriched, 80.4 nTPM)
- PRDM16: (tissue enhanced, 18.0 nTPM)
- DACT3 (dishevelled binding antagonist of beta catenin 3): (tissue enhanced, 119.2 nTPM)
- SERPINE1: (tissue enhanced, 620.0 nTPM)
- AVPR1A: (tissue enhanced, 29.9 nTPM)
- C1QTNF2: (tissue enhanced, 13.2 nTPM)
- RAMP1: (tissue enhanced, 533.5 nTPM)
- OR51E2: (group enriched, 10.4 nTPM)
- FAM180A (family with sequence similarity 180 member A): (tissue enhanced, 35.4 nTPM)
- C12orf75: (tissue enhanced, 129.2 nTPM)
- AMIGO2: (tissue enhanced, 68.2 nTPM)
- HTR1B: (group enriched, 7.5 nTPM)
- HSPG2: (tissue enhanced, 245.5 nTPM)
- ADAMTSL3: (tissue enhanced, 17.9 nTPM)
- MEOX2: (tissue enhanced, 30.8 nTPM)
- ARID5A: (tissue enhanced, 78.7 nTPM)
- CSRP1: (tissue enhanced, 2631.0 nTPM)
- SSTR5: (tissue enhanced, 2.6 nTPM)
- APCDD1L: (tissue enhanced, 5.3 nTPM)
- P2RX1: (tissue enhanced, 150.2 nTPM)
- CRLF1: (tissue enhanced, 231.1 nTPM)
- LTBP3: (tissue enhanced, 226.7 nTPM)
- HAUS7: (tissue enhanced, 100.2 nTPM)
- PDZRN4: (tissue enhanced, 14.3 nTPM)
- SBSPON: (tissue enhanced, 21.4 nTPM)
- HTR2A: (tissue enhanced, 5.4 nTPM)
- BCAM: (tissue enhanced, 346.2 nTPM)
- CRIP2: (tissue enhanced, 641.8 nTPM)
- OSR1: (tissue enhanced, 100.1 nTPM)
- SMOC2: (tissue enhanced, 407.9 nTPM)
- COL13A1: (tissue enhanced, 18.3 nTPM)
- HES4: (tissue enhanced, 30.8 nTPM)
- MAGEC3: (tissue enhanced, 2.0 nTPM)
- NTRK3: (group enriched, 66.9 nTPM)
- EFHD1: (tissue enhanced, 313.4 nTPM)
- ADAMTS7: (tissue enhanced, 14.2 nTPM)
- GAS6: (tissue enriched, 838.0 nTPM)
- MFGE8: (tissue enriched, 2177.9 nTPM)
- SUSD5: (tissue enriched, 170.2 nTPM)
- GLIPR1: (tissue enhanced, 81.2 nTPM)
- MFAP4: (tissue enhanced, 1055.6 nTPM)
- SCUBE3: (group enriched, 42.6 nTPM)
- MYH10: (tissue enriched, 253.8 nTPM)
- SGCA: (group enriched, 168.4 nTPM)
- ACTN4: (tissue enhanced, 539.7 nTPM)
- CLEC18A: (group enriched, 13.4 nTPM)
- SPEG: (tissue enhanced, 206.9 nTPM)
- IL31RA: (tissue enhanced, 2.2 nTPM)
- LTBP4: (tissue enhanced, 548.8 nTPM)
- ACADL: (tissue enhanced, 24.9 nTPM)
- HS3ST2: (tissue enhanced, 7.2 nTPM)
- PDK3: (tissue enhanced, 33.6 nTPM)
- ARHGEF39: (tissue enhanced, 11.9 nTPM)
- SHOX2: (tissue enhanced, 10.5 nTPM)
- C1QTNF8: (tissue enhanced, 2.4 nTPM)
- SOD3: (group enriched, 827.8 nTPM)
- ERBB4: (tissue enhanced, 7.6 nTPM)
- PRDM6: (tissue enhanced, 14.8 nTPM)
- COL18A1: (tissue enhanced, 483.3 nTPM)
- STK38L: (tissue enhanced, 80.0 nTPM)
- COL14A1: (tissue enhanced, 256.6 nTPM)
- NTF3: (tissue enhanced, 26.5 nTPM)
- FMO2: (tissue enhanced, 93.7 nTPM)
- IGFBP7: (tissue enhanced, 4198.0 nTPM)
- GJA4: (tissue enhanced, 107.0 nTPM)
- LTBP1: (tissue enhanced, 382.8 nTPM)
- HEYL (hes related family bHLH transcription factor with YRPW motif like): (tissue enhanced, 81.1 nTPM)
- KLHL26: (tissue enhanced, 24.8 nTPM)
- LOC128031833 (uncharacterized LOC128031833): (tissue enhanced, 3.9 nTPM)
- EDIL3: (tissue enhanced, 82.2 nTPM)
- SHC4: (tissue enhanced, 8.0 nTPM)
- FMOD: (tissue enhanced, 432.3 nTPM)
- CRIP1: (tissue enhanced, 548.9 nTPM)
- ASPN: (tissue enhanced, 129.3 nTPM)
- CSPG4: (tissue enhanced, 124.5 nTPM)
- JUNB (JunB proto-oncogene, AP-1 transcription factor subunit): (tissue enhanced, 1053.5 nTPM)
- C11orf96 (chromosome 11 open reading frame 96): (tissue enhanced, 1697.4 nTPM)
- SULF1 (sulfatase 1): (tissue enhanced, 112.2 nTPM)
- SLC22A3: (tissue enhanced, 77.1 nTPM)
- ADRA1B: (tissue enhanced, 17.2 nTPM)
- KCNK15: (tissue enriched, 23.4 nTPM)
- TREX2: (tissue enhanced, 9.0 nTPM)
- IGFBP6: (tissue enhanced, 786.7 nTPM)
- CDH19: (group enriched, 14.1 nTPM)
- YWHAH: (group enriched, 288.0 nTPM)
- FOXC2: (tissue enriched, 37.0 nTPM)
- SELENOM: (tissue enhanced, 874.6 nTPM)
- TASP1: (tissue enhanced, 27.3 nTPM)
- PRKG1: (tissue enhanced, 64.3 nTPM)
- PDGFA: (tissue enhanced, 101.8 nTPM)
- HS6ST3: (tissue enhanced, 6.1 nTPM)
- LTBP2: (tissue enriched, 337.5 nTPM)
- ITGA11 (integrin subunit alpha 11): (tissue enhanced, 74.1 nTPM)
- ADRA1D: (tissue enhanced, 6.6 nTPM)
- PLD5: (group enriched, 10.5 nTPM)
- RASSF3: (tissue enhanced, 136.9 nTPM)
- MCAM: (group enriched, 1211.4 nTPM)
- FOXL1: (tissue enhanced, 12.1 nTPM)
- GPR176: (tissue enhanced, 34.6 nTPM)
- FIBIN: (tissue enhanced, 121.2 nTPM)
- FGL2 (fibrinogen like 2): (tissue enhanced, 153.8 nTPM)
- CHSY3: (tissue enhanced, 10.0 nTPM)
- MYH9: (tissue enhanced, 530.2 nTPM)
- FBLIM1: (tissue enriched, 444.4 nTPM)
- TMEM47: (tissue enhanced, 105.1 nTPM)
- FHL5: (tissue enriched, 244.7 nTPM)
- NXPH3: (tissue enhanced, 34.6 nTPM)
- TRABD2B: (tissue enhanced, 20.3 nTPM)
- ITGB5: (tissue enhanced, 290.3 nTPM)
